microRNA set: GO0060371 regulation of atrial cardiac muscle cell membrane depolarization
Species: Rattus norvegicus
Database: miEAA, miRWalk GO mature

microRNAs (1):
rno-miR-1-3p
